Organism: Bos taurus
Source: Gene Ontology annotations
Aspect: biological process
Evidence codes: IBA biological aspect of ancestor; IEA electronic annotation; ISS sequence or structural similarity

Genes annotated directly (1):
- TM4SF5 (transmembrane 4 L six family member 5): involved in, ISS

Genes annotated directly: involved in, IBA (4):
PSME2 PSME1 PLK5 CDKN2B

Genes annotated directly: involved in, IEA (8):
- MNAT1 (MNAT1 component of CDK activating kinase)
- AMBRA1 (autophagy and beclin 1 regulator 1)
- PPP2CA (protein phosphatase 2 catalytic subunit alpha)
- KIF14 (kinesin family member 14)
- CDKN1A (cyclin dependent kinase inhibitor 1A)
- CDKN2D (cyclin dependent kinase inhibitor 2D)
- APPL2 (adaptor protein, phosphotyrosine interacting with PH domain and leucine zipper 2)
- CDKN2A (cyclin dependent kinase inhibitor 2A)

Further genes annotated to more specific terms (40):
CDK2AP2, RB1, GPNMB, AIF1, RFWD3, DCUN1D3, CPSF3, CCND2, KANK2, SASS6, LSM11, LSM10, BRD7, FHL1, ANKRD17, RGCC, ADAM17, STOX1, KMT2E, DACT1, RRM2, INHBA, E2F7, CNPY4, CCND1,
MBLAC1, STIL, CCL2, CDC73, CCND3, MTBP, RBL1, SDE2, EIF4G1, CCNE2, FGF10, RPTOR, KLF4, WAC, RRM1

GO term: regulation of G1/S transition of mitotic cell cycle
Any signaling pathway that modulates the activity of a cell cycle cyclin-dependent protein kinase to modulate the switch from G1 phase to S phase of the mitotic cell cycle.
Identifier: GO:2000045
Parent terms: is a regulation of mitotic cell cycle phase transition; is a regulation of cell cycle G1/S phase transition
Regulates: regulates G1/S transition of mitotic cell cycle
Child terms with annotated genes: positive regulation of G1/S transition of mitotic cell cycle (23); negative regulation of G1/S transition of mitotic cell cycle (20)
